TG(24:1(15Z)/20:5(5Z,8Z,11Z,14Z,17Z)/18:2(9Z,12Z))
Homo sapiens, Harmonizome dataset HMDB Metabolites of Enzymes

Link: http://www.hmdb.ca/metabolites/HMDB52334
Set type: metabolite
Association: protein-metabolite associations by manual literature curation
Measurement: association by literature curation

Genes (34):
- APOA1 (apolipoprotein A1)
- APOA4 (apolipoprotein A4)
- APOA5 (apolipoprotein A5)
- APOB (apolipoprotein B)
- APOC3 (apolipoprotein C3)
- APOE (apolipoprotein E)
- CD36 (CD36 molecule (CD36 blood group))
- CEL (carboxyl ester lipase)
- CES1 (carboxylesterase 1)
- CETP (cholesteryl ester transfer protein)
- CPT1A (carnitine palmitoyltransferase 1A)
- CPT1B (carnitine palmitoyltransferase 1B)
- CPT2 (carnitine palmitoyltransferase 2)
- DGAT1 (diacylglycerol O-acyltransferase 1)
- DGAT2 (diacylglycerol O-acyltransferase 2)
- LIPA (lipase A, lysosomal acid type)
- LIPC (lipase C, hepatic type)
- LIPE (lipase E, hormone sensitive type)
- LIPF (lipase F, gastric type)
- LIPG (lipase G, endothelial type)
- LPL (lipoprotein lipase)
- MGLL (monoglyceride lipase)
- MOGAT1 (monoacylglycerol O-acyltransferase 1)
- MOGAT2 (monoacylglycerol O-acyltransferase 2)
- MOGAT3 (monoacylglycerol O-acyltransferase 3)
- MTTP (microsomal triglyceride transfer protein)
- P4HB (prolyl 4-hydroxylase subunit beta)
- PLB1 (phospholipase B1)
- PNLIP (pancreatic lipase)
- PNLIPRP1 (pancreatic lipase related protein 1)
- PNLIPRP2 (pancreatic lipase related protein 2 (gene/pseudogene))
- PNPLA3 (patatin like domain 3, 1-acylglycerol-3-phosphate O-acyltransferase)
- PNPLA4 (patatin like domain 4, phospholipase and triacylglycerol lipase)
- SLC27A1 (solute carrier family 27 member 1)
